regulation of synapse assembly
Danio rerio, Gene Ontology annotations

Any process that modulates the frequency, rate or extent of synapse assembly, the aggregation, arrangement and bonding together of a set of components to form a synapse.

Identifier: GO:0051963
Synonyms: regulation of synapse biogenesis; regulation of synaptogenesis
Parent terms: is a regulation of synapse organization; is a regulation of cell junction assembly
Regulates: regulates synapse assembly
Child terms with annotated genes: regulation of synaptic assembly at neuromuscular junction (4); negative regulation of synapse assembly (1); positive regulation of synapse assembly (16); regulation of postsynapse assembly (4); regulation of excitatory synapse assembly (4); regulation of presynapse assembly (2); regulation of inhibitory synapse assembly (1)
Aspect: biological process
Evidence codes: IBA biological aspect of ancestor; IEA electronic annotation

Genes annotated directly (3):
- grid2 (glutamate ionotropic receptor delta type subunit 2): involved in, IEA
- grid1b (glutamate ionotropic receptor delta type subunit 1b): involved in, IEA
- grid1a (glutamate ionotropic receptor delta type subunit 1a): involved in, IEA

Genes annotated directly: involved in, IBA (8):
- arhgap4b (Rho GTPase activating protein 4b)
- ccdc141 (coiled-coil domain containing 141)
- negr1 (neuronal growth regulator 1)
- obsl1b (obscurin like cytoskeletal adaptor 1b)
- srgap1a (SLIT-ROBO Rho GTPase activating protein 1a)
- srgap2 (SLIT-ROBO Rho GTPase activating protein 2)
- srgap3 (SLIT-ROBO Rho GTPase activating protein 3)
- vcam1a (vascular cell adhesion molecule 1a)

Further genes annotated to more specific terms (23):
- arhgap32a (Rho GTPase activating protein 32a)
- arhgap32b (Rho GTPase activating protein 32b)
- arhgap33 (Rho GTPase activating protein 33)
- clstn1 (calsyntenin 1)
- clstn2a (calsyntenin 2a)
- clstn2b (calsyntenin 2b)
- clstn3 (calsyntenin 3)
- cpeb3 (cytoplasmic polyadenylation element binding protein 3)
- ephb3a (eph receptor B3a)
- lin7a (lin-7 cell polarity scaffold A)
- lrrc4ba (leucine rich repeat containing 4Ba)
- lrrc4bb (leucine rich repeat containing 4Bb)
- mycbp2 (MYC binding protein 2)
- pdzd11 (PDZ domain containing 11)
- si:zfos-741a10.3 (si:zfos-741a10.3)
- slitrk1 (SLIT and NTRK like family member 1)
- slitrk2 (SLIT and NTRK-like family, member 2)
- slitrk3b (SLIT and NTRK-like family, member 3b)
- slitrk4 (SLIT and NTRK-like family, member 4)
- slitrk5b (SLIT and NTRK-like family, member 5b)
- slitrk6 (SLIT and NTRK-like family, member 6)
- srpx2 (sushi-repeat containing protein X-linked 2)
- tncb (tenascin Cb)
